Organism: Mus musculus
Source: MSigDB 2026.2.Mm, GO molecular function

Members (139):
a, Adcyap1, Adipoq, Adm, Adm2, Agrp, Agt, Angptl8, Apela, Apln, Avp, Bglap, Bglap2, Bmp10, C1qtnf12, C1qtnf9, Calca, Calcb, Cartpt, Cck, Ccn3, Cga, Chlsn, Cort, Crh,
Crhr2, Ecrg4, Edn1, Edn2, Edn3, Enho, Epo, Erfe, Fbn1, Fbn2, Fshb, Gal, Galp, Gast, Gcg, Gdf15, Gh, Ghrh, Ghrl, Gip, Gnrh1, Gpha2, Gphb5, Grp, Hamp,
Hamp2, Hcrt, Iapp, Igf1, Igf2, Inhba, Inhbc, Inhbe, Ins1, Ins2, Insl3, Insl5, Insl6, Kng1, Kng2, Lep, Lhb, Metrn, Metrnl, Nmb, Npff, Nppa, Nppb, Nppc, Npy,
Nts, Ostn, Oxt, Pdyn, Pmch, Pomc, Ppy, Prl, Prl2a1, Prl2b1, Prl2c1, Prl2c2, Prl2c3, Prl2c5, Prl3a1, Prl3b1, Prl3c1, Prl3d1, Prl3d2, Prl3d3, Prl4a1, Prl5a1, Prl6a1, Prl7a1, Prl7a2,
Prl7b1, Prl7c1, Prl7d1, Prl8a1, Prl8a2, Prl8a6, Prl8a8, Prl8a9, Prlh, Pth, Pthlh, Pyy, Qrfp, Reg1, Reg2, Reg3a, Reg3b, Reg3d, Reg3g, Retn, Retnla, Retnlb, Retnlg, Rln1, Rln3,
Sct, Spx, Sst, Stc1, Stc2, Tac1, Thpo, Trh, Tshb, Ucn, Ucn2, Ucn3, Vgf, Vip

Set: GOMF_HORMONE_ACTIVITY
hormone activity
Exact source: GO:0005179
